Cocaine Dependence
Homo sapiens, Enrichr library DisGeNET

Set type: genes associated with a disease
Resource: https://www.disgenet.org

Genes (156):
ABCB1 ADRA1A AGO2 ANKK1 APOL2 ARC ARRB2 ATP9B AVP BCHE BDNF CALM1 CALM2 CALY CAMK2A CAMK2B CAMK4 CARTPT CCKBR CCSER1 CDK5 CDNF CES1 CES2 CHRM5
CHRNA3 CHRNA5 CHRNA6 CHRNB3 CHRNB4 CLOCK CNR1 COL21A1 COMT CPLX4 CREB1 CRH CRHBP CRHR1 CRHR2 DBH DNAH8 DRD1 DRD2 DRD3 EGR1 EHMT2 ESR2 FAM53B FDFT1
FGF2 FOS FOSB GABBR1 GABRA2 GABRG2 GAD1 GAD2 GALR1 GCC1 GDNF GHRL GPHN GPSM1 GRIA1 GRIA2 GRIN1 GRK3 GRM5 GSTK1 GSTP1 HCRT HCRTR1 HDAC4 HDAC5
HOMER1 HOMER2 HTR1A HTR1B HTR2A HTR2C ICE2 ILK JUND KLHL5 LINC02210-CRHR1 LMO3 LRRC7 MANEA MAOA MAPK1 MAPK3 MC4R MECP2 MIR130A MIR136 MIR137 MIR138-1 MIR148B MIR154
MIR181A1 MIR186 MIR212 MIR301B MIR324 MIR337 MIR369 MIR376C MIR380 MIR384 MIR488 MIR665 NCOR2 NCS1 NFAT5 NGF NPS NPY NPY2R NR3C1 NR3C2 NSF NTRK2 OPRD1 OPRK1
OPRM1 OR3A2 PAWR PDYN PER1 PER2 POMC PRL PRMT6 RAB3A RPS6KA5 SCARB1 SIGMAR1 SLC18A2 SLC1A2 SLC6A3 SLC6A4 SLCO6A1 SMAD3 SMARCA4 SNCA SNORD15A SRCIN1 STX1A SYT13
TACR3 TENM3 TPH2 TYK2 VAMP2 WDHD1
